Organism: Mus musculus
Source: miEAA, miRWalk GO mature

microRNAs (2):
mmu-miR-143-3p, mmu-miR-145a-5p

microRNA set: GO0002281 macrophage activation involved in immune response
